Gene class: Peroxidase
Species: Homo sapiens
Database: Human Protein Atlas

Genes (25):
LPO GPX2 PTGS2 PRDX4 GPX5 PRDX3 PRDX6 DUOX2 PRDX2 EPX GPX4 GPX1 PTGS1 PRDX5 GPX7 GPX8 PRDX1 MPO CAT TPO PXDN GSTA1 GPX3 DUOX1 GPX6
